transcription initiation at RNA polymerase II promoter
Nakaseomyces glabratus CBS 138, Gene Ontology annotations

A transcription initiation process that takes place at a RNA polymerase II gene promoter. Messenger RNAs (mRNA) genes, as well as some non-coding RNAs, are transcribed by RNA polymerase II.

Identifier: GO:0006367
Synonyms: transcription initiation from Pol II promoter; transcription initiation from RNA polymerase II promoter
Parent terms: is a DNA-templated transcription initiation; part of transcription by RNA polymerase II
Child terms with annotated genes: transcription initiation-coupled chromatin remodeling (4)
Aspect: biological process
Evidence codes: IEA electronic annotation; IMP mutant phenotype; ISA sequence alignment

Genes annotated directly (1):
- AMT1: acts upstream of or within, IMP PMID:1508182; ISA PMID:2068090

Genes annotated directly: acts upstream of or within, IEA (19):
CAGL0F07381g, CAGL0H10318g, CAGL0I07799g, RPB1, CAGL0J07106g, CAGL0J06842g, CAGL0E02453g, CAGL0H04829g, CAGL0L08250g, CAGL0K07964g, CAGL0F07249g, CAGL0J10934g, CAGL0I06688g, CAGL0M11264g, CAGL0G04059g, CAGL0M05863g, CAGL0L02799g, CAGL0L02057g, RPB2

Further genes annotated to more specific terms (4):
- ADA3
- CHD1 (chromatin-remodeling ATPase CHD1)
- GCN5 (histone acetyltransferase GCN5)
- SNF2 (SWI/SNF catalytic subunit SNF2)
